Organism: Sus scrofa
Source: Gene Ontology annotations
Aspect: biological process
Evidence codes: IBA biological aspect of ancestor; IEA electronic annotation; ISS sequence or structural similarity

Genes annotated directly (4):
- CLU (clusterin): involved in, IEA; ISS
- ERO1A (endoplasmic reticulum oxidoreductase 1 alpha): involved in, IEA; ISS
- HSPB1 (heat shock protein family B (small) member 1): involved in, IEA; ISS
- PDIA4 (protein disulfide isomerase family A member 4): involved in, ISS; IBA

Genes annotated directly: involved in, IEA; IBA (35):
CCT7, A0A287BJA2, PPIH, CALR3, DNAJB13, HSP90AB1, DNAJB1, CANX, PFDN1, PPIB, DNAJB5, HSP90AA1, DNAJB4, CLGN, PPIG, PPID, CCT6B, A0A8W4FL82, A0A8W4F9H7, CCT4, PFDN6, TCP1, PPIC, CCT6A, HSPE1,
AHSP, HSPD1, PPIF, DNAJC25, CCT3, PFDN2, HSP90B1, NKTR, CALR, TRAP1

Genes annotated directly: involved in, IEA (60):
- HSPA9 (heat shock protein family A (Hsp70) member 9)
- BAG3 (BAG cochaperone 3)
- RGPD4 (RANBP2 like and GRIP domain containing 4)
- FKBP6 (FKBP prolyl isomerase family member 6 (inactive))
- P3H1 (prolyl 3-hydroxylase 1)
- HSPB6 (heat shock protein family B (small) member 6)
- NPPA (natriuretic peptide A)
- ZMYND10 (zinc finger MYND-type containing 10)
- CMC1 (C-X9-C motif containing 1)
- PET100 (PET100 cytochrome c oxidase chaperone)
- RIC8A (RIC8 guanine nucleotide exchange factor A)
- WDR83OS (WD repeat domain 83 opposite strand)
- CCDC47 (coiled-coil domain containing 47)
- RIC3 (RIC3 acetylcholine receptor chaperone)
- NPPB (natriuretic peptide B)
- CLPX (caseinolytic mitochondrial matrix peptidase chaperone subunit X)
- TSC1 (TSC complex subunit 1)
- A0A8W4FE10
- HYPK (huntingtin interacting protein K)
- MKKS (MKKS centrosomal shuttling protein)
- COX14 (cytochrome c oxidase assembly factor COX14)
- DNAJA4 (DnaJ heat shock protein family (Hsp40) member A4)
- BAG1 (BAG cochaperone 1)
- I3LDV8
- DNAJB8 (DnaJ heat shock protein family (Hsp40) member B8)
- PDRG1 (p53 and DNA damage regulated 1)
- DNAJA1 (DnaJ heat shock protein family (Hsp40) member A1)
- PPIA (peptidylprolyl isomerase A)
- A0A8W4FB86
- DNAJC7 (DnaJ heat shock protein family (Hsp40) member C7)
- VBP1 (VHL binding protein 1)
- ATPAF2 (ATP synthase mitochondrial F1 complex assembly factor 2)
- RIC8B (RIC8 guanine nucleotide exchange factor B)
- NPPC (natriuretic peptide C)
- MESD (mesoderm development LRP chaperone)
- A0A287AD92
- PPIL3 (peptidylprolyl isomerase like 3)
- COX19 (cytochrome c oxidase assembly factor COX19)
- DNAJB11 (DnaJ heat shock protein family (Hsp40) member B11)
- PEX19 (peroxisomal biogenesis factor 19)
- CD74 (CD74 molecule)
- SERPINH1 (serpin family H member 1)
- DNAJA2 (DnaJ heat shock protein family (Hsp40) member A2)
- GRPEL2 (GrpE like 2, mitochondrial)
- PFDN4 (prefoldin subunit 4)
- PPIL2 (peptidylprolyl isomerase like 2)
- PPIL1 (peptidylprolyl isomerase like 1)
- LYRM7 (LYR motif containing 7)
- CHORDC1 (cysteine and histidine rich domain containing 1)
- A0A287BAZ4
- CWC27 (CWC27 spliceosome associated cyclophilin)
- CCT8 (chaperonin containing TCP1 subunit 8)
- CDC123 (cell division cycle 123)
- CCT2 (chaperonin containing TCP1 subunit 2)
- PPIE (peptidylprolyl isomerase E)
- CCT5 (chaperonin containing TCP1 subunit 5)
- CCT6
- DNAJA3 (DnaJ heat shock protein family (Hsp40) member A3)
- PSMD9 (proteasome 26S subunit, non-ATPase 9)
- COA3 (cytochrome c oxidase assembly factor 3)

Genes annotated directly: involved in, IBA (32):
A0A287A343, A0A287AH51, A0A4X1VV07, AHSA1, AHSA2, CCT8L2, CDC37L1, DNAJB3, DNAJB6, DNAJC18, DNAJC5, DNLZ, ERP27, FKBP1A, FKBP1B, FKBP8, HSPA4, HSPH1, NUDC, NUDCD2, NUDCD3, PDCL2, PDIA3, PDILT, PTGES3L,
QSOX2, ST13, TTC4, TXNDC5, UNC45A, UNC45B, ZPR1

Genes annotated directly: involved in, IBA; IEA (10):
ERP44, PTGES3, FKBP4, TBCD, PDCL3, FKBP9, DNAJB14, PDIA5, DNAJB12, CDC37

Further genes annotated to more specific terms (23):
CRYAA, CRYAB, DNAJC10, DNAJC2, DNAJC3, ERO1B, ERP29, HSPA13, HSPA14, HSPA1A, HSPA1B, HSPA1L, HSPA5, HSPA6, HSPA8, LONP1, P34934, P4HB, PBDC1, SDF2, SDF2L1, SELENOF, TELO2

GO term: protein folding
The process of assisting in the covalent and noncovalent assembly of single chain polypeptides or multisubunit complexes into the correct tertiary structure.
Identifier: GO:0006457
Parent terms: is a cellular process; part of protein maturation
Child terms with annotated genes: 'de novo' protein folding (5); protein folding in endoplasmic reticulum (6); protein refolding (19)
